Compounds and their targets, Probes & Drugs
Organism: Homo sapiens

RUSKI-41: HHAT (cellular pActivity 6.75)
RUSKI-201: HHAT (inhibitor; biochemical pActivity 6.7; cellular pActivity 6.17)
GLUTARAL: HIF1A (biochemical pActivity 4.4)
PD160751: HIF1A (biochemical pActivity 4.46)
PD128808: HIF1A (biochemical pActivity 4.5)
CPCA, +: HIF1A (biochemical pActivity 4.5); LEF (biochemical pActivity 4.5); TSHR (biochemical pActivity 7.1)
PD231734: HIF1A (biochemical pActivity 4.5); LEF (biochemical pActivity 5.5)
PD008462: HIF1A (biochemical pActivity 4.8); CHRM1 (biochemical pActivity 4.9)
GUANIDINOETHYLDISULFIDE: HIF1A (biochemical pActivity 4.8); TSHR (biochemical pActivity 7.5)
Cyclen: HIF1A (biochemical pActivity 4.9)
S-(-)-Carbidopa: HIF1A (biochemical pActivity 5.1); HSD17B10 (biochemical pActivity 6.5); MTOR (cellular pActivity 4.78)
CATHINE: HIF1A (biochemical pActivity 5.2); LMNA (biochemical pActivity 5.1)
PD132644: HIF1A (biochemical pActivity 5.3)
WAY-322190: HIF1A (biochemical pActivity 5.35)
TIC10 isomer: HIF1A (biochemical pActivity 5.4); CYP3A4 (biochemical pActivity 5.4)
PD230008: HIF1A (biochemical pActivity 5.59); LMP1 (cellular pActivity 5.29)
Adaptaquin: HIF1A (biochemical pActivity 5.7)
PD079743: HIF1A (biochemical pActivity 5.72)
ETRINABDIONE: HIF1A (biochemical pActivity 5.72)
NSC-339585: HIF1A (biochemical pActivity 5.9); SMN1 (biochemical pActivity 5.35); BRCA1 (biochemical pActivity 5.4)
Roslin-2: HIF1A (biochemical pActivity 6.0)
Farmorubicin: HIF1A (biochemical pActivity 6.1)
WL-312474: HIF1A (biochemical pActivity 6.2); CYP1A2 (biochemical pActivity 5.9)
PD228115: HIF1A (biochemical pActivity 6.3); ALDH1A1 (biochemical pActivity 4.5)
Tyrphostin RG13022: HIF1A (biochemical pActivity 6.3); RECQL (biochemical pActivity 6.65)
PD131112: HIF1A (biochemical pActivity 6.5)
p-Synephrine: HIF1A (biochemical pActivity 6.5); CYP2C9 (biochemical pActivity 4.4); TAAR1 (cellular pActivity 5.33)
PD130862: HIF1A (biochemical pActivity 6.7); LMNA (biochemical pActivity 4.95)
cyclo(CLLFVY): HIF1A (biochemical pActivity 6.91)
Thiodiglycolic acid: HIF1A (biochemical pActivity 7.5)
BLUMENOL A: HIF1A (cellular pActivity 4.8)
PANAXADIOL: HIF1A (cellular pActivity 5.04)
MULBERROFURAN G: HIF1A (cellular pActivity 5.58)
ML228: HIF1A (cellular pActivity 5.79)
ML228 Analog: HIF1A (cellular pActivity 5.95)
HIF-IN-1: HIF1A (cellular pActivity 6.1)
PRLX-93936: HIF1A (cellular pActivity 7.05)
HIF-1α-IN-4: HIF1A (cellular pActivity 7.62)
HIF-1α-IN-5: HIF1A (cellular pActivity 7.62)
GN44028: HIF1A (cellular pActivity 7.85)
